Air bronchogram
Homo sapiens, Human Phenotype Ontology gene annotations

An air bronchogram is a pattern of air-filled (low-attenuation) bronchi on a background of opaque (high-attenuation) airless lung. The sign implies (a) patency of proximal airways and (b) evacuation of alveolar air by means of absorption (atelectasis) or replacement (eg, pneumonia) or a combination of these processes. In rare cases, the displacement of air is the result of marked interstitial expansion (eg, lymphoma).

Identifier: HP:0033662
Parent terms: is a Abnormal pulmonary thoracic imaging finding

Genes with this phenotype in their diseases (1):
- CYBB (cytochrome b-245 beta chain): granulomatous disease, chronic, X-linked (OMIM:306400, 1/1)
